GO term: alpha-galactosidase activity
Species: Rattus norvegicus
Database: Gene Ontology annotations
Description: Catalysis of the hydrolysis of terminal, non-reducing alpha-D-galactose residues in alpha-D-galactosides, including galactose oligosaccharides, galactomannans and galactolipids.
Identifier: GO:0004557
Synonyms: melibiase activity
Parent terms: is a galactosidase activity
Aspect: molecular function
Evidence codes: IBA biological aspect of ancestor; IDA direct assay; IEA electronic annotation; IMP mutant phenotype; ISO sequence orthology

Genes annotated directly (3):
- Myorg (myogenesis regulating glycosidase): enables, IEA; ISO
- Naga (alpha-N-acetylgalactosaminidase): enables, IBA
- Gla (galactosidase, alpha): enables, IDA PMID:8702598; IMP PMID:8717430; IEA; ISO
